CYSTM1 (Homo sapiens): relations recorded in MSigDB transcription factor motif sets

CYSTM1 has its expression controlled by ATF2; ATF3; CREB1; E4F1; JUN; MYOD1; PAX4; SREBF1; TCF3; ZEB1.